HPD (Homo sapiens): relations recorded in curated interaction databases

HPD interacts with ARFGEF2 (BioGRID) [PMID 31537781]; ASPSCR1 (IntAct/BioGRID) [PMID 26186194, 28514442]; CDKN1A (IntAct/BioGRID) [PMID 21988832]; DLAT (BioGRID) [PMID 31537781]; DSP (BioGRID) [PMID 31537781]; GTF2I (BioGRID) [PMID 31537781]; HIVEP1 (BioGRID) [PMID 21988832]; IKBKG (IntAct/BioGRID) [PMID 21988832]; MMGT1 (BioGRID) [PMID 27342126]; PELI1 (BioGRID) [PMID 31537781]; RBMX (IntAct/BioGRID) [PMID 26186194, 28514442, 33961781]; RIDA (BioGRID) [PMID 21988832]; RTN4 (BioGRID) [PMID 33961781]; STK33 (BioGRID) [PMID 31537781]; TTC36 (BioGRID) [PMID 31537781].